GO term: 2-hydroxyacyl-CoA lyase activity
Species: Mus musculus
Database: Gene Ontology annotations
Description: Catalysis of the reaction: a 2-hydroxy fatty acyl-CoA = a fatty aldehyde + formyl-CoA. The reaction acts on 2-hydroxy-3-methyl-branched fatty acyl-CoA and 2-hydroxy-long-chain fatty acyl-CoA.
Identifier: GO:0106359
Parent terms: is a aldehyde-lyase activity
Child terms with annotated genes: 2-hydroxyphytanoyl-CoA lyase activity (1)
Aspect: molecular function
Evidence codes: IEA electronic annotation; ISO sequence orthology; ISS sequence or structural similarity

Genes annotated directly (1):
- Hacl1 (2-hydroxyacyl-CoA lyase 1): enables, IEA; ISS; ISO
